Organism: Homo sapiens
Source: miEAA, miRTarBase mature

microRNAs (116):
hsa-miR-3189-3p, hsa-miR-1288-3p, hsa-miR-4524b-3p, hsa-miR-500b-5p, hsa-miR-4468, hsa-miR-16-5p, hsa-miR-6885-5p, hsa-miR-6752-5p, hsa-miR-518e-3p, hsa-miR-500a-5p, hsa-miR-517b-3p, hsa-miR-6766-5p, hsa-miR-3158-5p, hsa-miR-4784, hsa-miR-1205, hsa-miR-589-3p, hsa-miR-200a-3p, hsa-miR-7109-3p, hsa-miR-4267, hsa-miR-6165, hsa-miR-6827-5p, hsa-miR-1233-5p, hsa-miR-558, hsa-miR-6736-3p, hsa-miR-4795-5p,
hsa-miR-2392, hsa-miR-5006-5p, hsa-miR-517c-3p, hsa-miR-4455, hsa-miR-5591-5p, hsa-miR-597-5p, hsa-miR-7110-5p, hsa-miR-4755-3p, hsa-miR-107, hsa-miR-6861-5p, hsa-miR-4269, hsa-miR-4487, hsa-miR-141-3p, hsa-miR-5002-3p, hsa-miR-6842-5p, hsa-miR-5681a, hsa-miR-532-3p, hsa-miR-6738-3p, hsa-miR-9-3p, hsa-miR-1260b, hsa-miR-517a-3p, hsa-miR-1260a, hsa-miR-17-3p, hsa-miR-4689, hsa-miR-1296-3p,
hsa-miR-3150b-3p, hsa-miR-1972, hsa-miR-6778-5p, hsa-miR-6778-3p, hsa-miR-920, hsa-miR-4710, hsa-miR-3619-5p, hsa-miR-7109-5p, hsa-miR-195-5p, hsa-miR-3160-3p, hsa-miR-212-5p, hsa-miR-7106-3p, hsa-miR-609, hsa-miR-6751-5p, hsa-miR-6838-5p, hsa-miR-362-5p, hsa-miR-6772-5p, hsa-miR-6795-5p, hsa-miR-1224-3p, hsa-miR-181c-3p, hsa-miR-3622b-5p, hsa-miR-544a, hsa-miR-6768-5p, hsa-miR-6858-5p, hsa-miR-4485-5p,
hsa-miR-6726-5p, hsa-miR-193b-3p, hsa-miR-6803-5p, hsa-miR-214-3p, hsa-miR-328-5p, hsa-miR-4300, hsa-miR-1286, hsa-miR-513a-5p, hsa-miR-3169, hsa-miR-6715b-5p, hsa-miR-6090, hsa-miR-6835-5p, hsa-miR-15a-5p, hsa-miR-766-5p, hsa-miR-4743-5p, hsa-miR-513b-5p, hsa-miR-4677-3p, hsa-miR-2355-5p, hsa-miR-4642, hsa-miR-4447, hsa-miR-424-5p, hsa-miR-199a-5p, hsa-miR-5582-5p, hsa-miR-4472, hsa-miR-497-5p,
hsa-miR-6733-3p, hsa-miR-1298-3p, hsa-miR-15b-5p, hsa-miR-103a-3p, hsa-miR-761, hsa-miR-125b-2-3p, hsa-miR-4457, hsa-miR-4722-5p, hsa-miR-186-3p, hsa-miR-6887-5p, hsa-miR-150-5p, hsa-miR-199b-5p, hsa-miR-6776-5p, hsa-miR-6756-5p, hsa-miR-6865-3p, hsa-miR-1184

microRNA set: C16orf58
